PDZ domain binding
Bos taurus, Gene Ontology annotations

Binding to a PDZ domain of a protein, a domain found in diverse signaling proteins.

Identifier: GO:0030165
Synonyms: DHR-domain binding; GLGF-domain binding
Parent terms: is a protein domain specific binding
Aspect: molecular function
Evidence codes: IEA electronic annotation; IMP mutant phenotype; ISS sequence or structural similarity

Genes annotated directly (6):
- CLDN16 (claudin 16): enables, ISS; IEA
- CRIPT (CXXC repeat containing interactor of PDZ3 domain): enables, ISS; IEA
- CXADR (CXADR Ig-like cell adhesion molecule): enables, ISS
- GJA1 (gap junction protein alpha 1): enables, ISS
- PRKCA (protein kinase C alpha): enables, IMP (has input UniProtKB:Q62083) PMID:9405395
- RAPGEF2 (Rap guanine nucleotide exchange factor 2): enables, ISS

Genes annotated directly: enables, IEA (33):
ADGRB1, LPAR2, RPS6KA1, SRR, GRID2, SLC22A4, CLCN3, ABTB3, GNG12, PLEKHA2, FZD7, NKD1, MUSK, F11R, TBC1D10A, GNG5, CNTNAP4, ADAM17, SHISA9, ARHGEF16, SNTG2, KIF14, PLEKHA1, SSTR2, ADRB1,
NHERF1, SHISA6, SLC22A12, LLGL2, ARHGAP29, KCNJ4, TMEM88, DOCK4
